GO term: sequence-specific mRNA binding
Species: Xenopus tropicalis
Database: Gene Ontology annotations
Description: Binding to messenger RNA (mRNA) of a specific nucleotide composition or a specific sequence motif.
Identifier: GO:1990825
Parent terms: is a mRNA binding
Aspect: molecular function
Evidence codes: IBA biological aspect of ancestor; ISS sequence or structural similarity

Genes annotated directly (4):
- rbm24 (RNA binding motif protein 24): enables, ISS
- shfl (shiftless antiviral inhibitor of ribosomal frameshifting): enables, ISS; IBA
- fmr1 (fragile X messenger ribonucleoprotein 1): enables, ISS
- etf1 (eukaryotic translation termination factor 1): enables, IBA
